# ovarian follicle development (GO:0001541)

Organism: Homo sapiens
Source: miEAA, GO Annotations indirect mature

microRNAs (367):
hsa-miR-642a-5p hsa-miR-548ae-5p hsa-miR-297 hsa-miR-4481 hsa-miR-4469 hsa-miR-329-3p hsa-miR-548ar-5p hsa-miR-1238-5p hsa-miR-4326 hsa-miR-7-2-3p hsa-miR-5692c hsa-miR-15b-5p hsa-miR-205-5p hsa-miR-4254 hsa-miR-548z hsa-miR-10b-5p hsa-miR-6130 hsa-miR-3126-5p hsa-miR-8079 hsa-miR-409-3p hsa-miR-200b-3p hsa-miR-4701-3p hsa-miR-520h hsa-miR-141-5p hsa-miR-145-5p
hsa-miR-34a-5p hsa-miR-576-5p hsa-miR-520b-3p hsa-miR-548n hsa-miR-574-5p hsa-miR-21-5p hsa-miR-215-5p hsa-miR-6133 hsa-miR-378a-3p hsa-miR-4477a hsa-miR-3662 hsa-miR-1-3p hsa-miR-4789-5p hsa-miR-8485 hsa-miR-186-5p hsa-miR-106b-5p hsa-miR-1298-5p hsa-miR-302a-3p hsa-miR-548c-5p hsa-miR-548w hsa-miR-4433a-3p hsa-miR-148b-3p hsa-miR-5193 hsa-miR-20a-5p hsa-miR-512-3p
hsa-miR-2276-5p hsa-miR-5698 hsa-miR-16-1-3p hsa-miR-6870-3p hsa-miR-181c-5p hsa-miR-3142 hsa-miR-3065-5p hsa-miR-1245b-5p hsa-miR-6838-5p hsa-miR-4510 hsa-miR-6875-5p hsa-miR-6839-5p hsa-miR-6499-3p hsa-miR-4677-5p hsa-miR-548ab hsa-miR-4524b-3p hsa-miR-206 hsa-miR-548b-5p hsa-miR-143-5p hsa-miR-5684 hsa-miR-31-3p hsa-miR-4290 hsa-miR-2116-5p hsa-miR-5089-5p hsa-miR-559
hsa-miR-5688 hsa-miR-514b-5p hsa-miR-6881-3p hsa-miR-371b-5p hsa-miR-106a-5p hsa-miR-147a hsa-miR-548ad-5p hsa-miR-598-5p hsa-miR-9-5p hsa-miR-6780a-3p hsa-miR-548i hsa-miR-4728-3p hsa-miR-133b hsa-miR-6760-5p hsa-miR-718 hsa-miR-34b-3p hsa-miR-222-3p hsa-miR-4483 hsa-miR-6766-5p hsa-miR-4516 hsa-miR-302d-3p hsa-miR-3928-3p hsa-miR-6769b-5p hsa-miR-548t-3p hsa-miR-525-5p
hsa-miR-371a-5p hsa-miR-8075 hsa-miR-377-3p hsa-miR-519d-3p hsa-miR-6727-5p hsa-miR-6790-3p hsa-miR-6514-5p hsa-miR-526b-3p hsa-miR-1245a hsa-miR-4309 hsa-miR-29a-3p hsa-miR-3686 hsa-miR-3184-3p hsa-miR-6127 hsa-miR-302e hsa-miR-423-5p hsa-miR-3116 hsa-miR-4306 hsa-miR-3157-3p hsa-miR-4688 hsa-miR-6878-5p hsa-miR-3652 hsa-miR-3924 hsa-miR-548ap-5p hsa-miR-4430
hsa-miR-4742-3p hsa-miR-6736-5p hsa-miR-335-5p hsa-miR-3646 hsa-miR-4497 hsa-miR-5692a hsa-miR-4695-3p hsa-miR-4524b-5p hsa-miR-195-5p hsa-miR-362-3p hsa-miR-199b-5p hsa-miR-150-5p hsa-miR-199a-5p hsa-miR-133a-3p hsa-miR-330-3p hsa-miR-4434 hsa-miR-548y hsa-miR-3196 hsa-miR-3973 hsa-miR-3198 hsa-miR-107 hsa-miR-26b-5p hsa-miR-6506-5p hsa-miR-363-5p hsa-miR-4487
hsa-miR-760 hsa-let-7c-5p hsa-miR-122-5p hsa-miR-126-3p hsa-miR-548aq-5p hsa-miR-8084 hsa-miR-191-5p hsa-miR-374b-5p hsa-miR-548j-5p hsa-miR-548h-3p hsa-miR-134-5p hsa-miR-369-3p hsa-miR-7-1-3p hsa-miR-663a hsa-miR-17-5p hsa-miR-6867-5p hsa-miR-4524a-5p hsa-miR-6720-3p hsa-miR-373-5p hsa-miR-372-3p hsa-miR-513c-5p hsa-miR-378j hsa-miR-5589-5p hsa-miR-520g-3p hsa-miR-361-5p
hsa-miR-6811-3p hsa-miR-877-3p hsa-miR-548o-5p hsa-miR-6745 hsa-miR-200c-3p hsa-miR-8082 hsa-miR-548d-5p hsa-miR-549a-3p hsa-miR-4726-3p hsa-miR-6812-3p hsa-miR-520a-3p hsa-miR-92a-3p hsa-miR-504-5p hsa-miR-4305 hsa-miR-675-3p hsa-miR-6515-3p hsa-miR-520c-3p hsa-miR-3121-3p hsa-miR-486-3p hsa-miR-6778-3p hsa-miR-1293 hsa-miR-5692b hsa-miR-4686 hsa-miR-320a-3p hsa-miR-1289
hsa-miR-5682 hsa-miR-3922-5p hsa-miR-4255 hsa-miR-19a-3p hsa-miR-520e-3p hsa-miR-5192 hsa-miR-324-3p hsa-miR-193b-3p hsa-miR-8063 hsa-miR-3163 hsa-miR-5703 hsa-miR-302b-3p hsa-miR-95-5p hsa-miR-6756-5p hsa-miR-361-3p hsa-miR-29c-3p hsa-miR-374a-3p hsa-miR-3135b hsa-miR-513a-3p hsa-miR-1277-5p hsa-miR-3180-3p hsa-miR-548aa hsa-miR-4735-5p hsa-miR-6769a-5p hsa-miR-548ac
hsa-miR-6743-5p hsa-miR-7111-3p hsa-miR-4731-5p hsa-miR-670-5p hsa-miR-1247-5p hsa-miR-3180 hsa-miR-374b-3p hsa-miR-5090 hsa-miR-181a-5p hsa-miR-504-3p hsa-miR-1203 hsa-miR-4745-5p hsa-miR-4442 hsa-miR-660-3p hsa-miR-4534 hsa-miR-517-5p hsa-miR-299-3p hsa-miR-1913 hsa-miR-218-5p hsa-miR-320d hsa-miR-4294 hsa-miR-4263 hsa-miR-5694 hsa-miR-616-5p hsa-miR-874-3p
hsa-miR-4279 hsa-miR-548as-5p hsa-miR-155-5p hsa-miR-548ap-3p hsa-miR-30a-5p hsa-miR-4722-5p hsa-miR-186-3p hsa-miR-455-3p hsa-miR-548au-5p hsa-miR-382-3p hsa-miR-4490 hsa-miR-4429 hsa-miR-520d-3p hsa-miR-5693 hsa-miR-296-5p hsa-miR-646 hsa-miR-5580-3p hsa-miR-6721-5p hsa-miR-4644 hsa-miR-320b hsa-miR-6790-5p hsa-miR-185-5p hsa-miR-199a-3p hsa-miR-568 hsa-miR-603
hsa-miR-125a-3p hsa-miR-93-5p hsa-miR-29b-3p hsa-miR-125a-5p hsa-miR-548am-5p hsa-miR-4778-5p hsa-miR-3178 hsa-miR-410-3p hsa-miR-454-5p hsa-miR-429 hsa-miR-6871-3p hsa-miR-18b-3p hsa-miR-619-5p hsa-miR-424-5p hsa-miR-2467-3p hsa-miR-503-5p hsa-miR-140-5p hsa-miR-372-5p hsa-miR-1253 hsa-miR-214-5p hsa-miR-203a-3p hsa-miR-3180-5p hsa-miR-548ay-5p hsa-miR-567 hsa-miR-451b
hsa-miR-548h-5p hsa-miR-511-3p hsa-miR-4758-5p hsa-miR-378a-5p hsa-miR-146b-5p hsa-miR-22-5p hsa-miR-221-3p hsa-miR-6793-5p hsa-miR-3915 hsa-miR-3927-5p hsa-miR-561-3p hsa-miR-421 hsa-miR-126-5p hsa-miR-6892-3p hsa-miR-548az-5p hsa-miR-548bb-3p hsa-miR-3184-5p hsa-miR-92b-3p hsa-miR-497-5p hsa-miR-6749-3p hsa-miR-6759-5p hsa-miR-548t-5p hsa-miR-6775-5p hsa-miR-196a-5p hsa-miR-373-3p
hsa-miR-520a-5p hsa-miR-423-3p hsa-miR-6514-3p hsa-miR-6129 hsa-miR-20b-5p hsa-miR-16-5p hsa-miR-6768-5p hsa-miR-6816-5p hsa-miR-6821-3p hsa-miR-1252-3p hsa-miR-137-3p hsa-miR-548d-3p hsa-miR-1262 hsa-miR-4658 hsa-miR-5197-3p hsa-miR-223-5p hsa-miR-6748-5p hsa-miR-192-5p hsa-miR-320c hsa-miR-101-3p hsa-miR-101-5p hsa-miR-4667-3p hsa-miR-4719 hsa-miR-548a-5p hsa-miR-205-3p
hsa-miR-3613-3p hsa-miR-3941 hsa-miR-942-3p hsa-miR-15a-5p hsa-miR-197-3p hsa-miR-4504 hsa-miR-302c-3p hsa-miR-548bb-5p hsa-miR-548ak hsa-miR-18a-3p hsa-miR-383-5p hsa-miR-374a-5p hsa-miR-4508 hsa-miR-4774-5p hsa-miR-1-5p hsa-miR-6873-5p hsa-miR-495-3p
